# protein tyrosine phosphatase activity

Organism: Bos taurus
Source: Gene Ontology annotations
Aspect: molecular function
Evidence codes: IBA biological aspect of ancestor; IEA electronic annotation; ISS sequence or structural similarity

Catalysis of the reaction: protein tyrosine phosphate + H2O = protein tyrosine + phosphate.

Genes annotated directly (4):
- ACP3 (acid phosphatase 3): enables, IEA; ISS
- DUSP29 (dual specificity phosphatase 29): enables, IEA; ISS
- PALD1 (phosphatase domain containing paladin 1): enables, IBA
- PGP (phosphoglycolate phosphatase): enables, IEA; ISS

Genes annotated directly: enables, IEA (67):
- RNGTT (RNA guanylyltransferase and 5'-phosphatase)
- EPM2A (EPM2A glucan phosphatase, laforin)
- DUSP19 (dual specificity phosphatase 19)
- DUSP23 (dual specificity phosphatase 23)
- CDKN3 (cyclin dependent kinase inhibitor 3)
- DUSP12 (dual specificity phosphatase 12)
- PTPN23 (protein tyrosine phosphatase non-receptor type 23)
- PTPRC (protein tyrosine phosphatase receptor type C)
- PTPRR (protein tyrosine phosphatase receptor type R)
- DUSP2 (dual specificity phosphatase 2)
- CDC14A (cell division cycle 14A)
- DUSP9 (dual specificity phosphatase 9)
- PTPRB (protein tyrosine phosphatase receptor type B)
- PTPRT (protein tyrosine phosphatase receptor type T)
- MTMR7 (myotubularin related protein 7)
- CDC25B (cell division cycle 25B)
- MTMR6 (myotubularin related protein 6)
- PTP4A2 (protein tyrosine phosphatase 4A2)
- MTMR14 (myotubularin related protein 14)
- PTPN2 (protein tyrosine phosphatase non-receptor type 2)
- DUSP10 (dual specificity phosphatase 10)
- DUSP3 (dual specificity phosphatase 3)
- DUSP14 (dual specificity phosphatase 14)
- SSH1 (slingshot protein phosphatase 1)
- DUSP13B (dual specificity phosphatase 13B)
- CDC14B (cell division cycle 14B)
- PTPRV (protein tyrosine phosphatase receptor type V)
- MTMR3 (myotubularin related protein 3)
- DUSP5 (dual specificity phosphatase 5)
- DUSP11 (dual specificity phosphatase 11)
- PPP2CA (protein phosphatase 2 catalytic subunit alpha)
- PTPN6 (protein tyrosine phosphatase non-receptor type 6)
- PTPRK (protein tyrosine phosphatase receptor type K)
- PTPRN2 (protein tyrosine phosphatase receptor type N2)
- DUSP7 (dual specificity phosphatase 7)
- DUSP16 (dual specificity phosphatase 16)
- DUSP1 (dual specificity phosphatase 1)
- DUSP8 (dual specificity phosphatase 8)
- PTPN11 (protein tyrosine phosphatase non-receptor type 11)
- PTPRO (protein tyrosine phosphatase receptor type O)
- PTPN20 (protein tyrosine phosphatase non-receptor type 20)
- DUSP6 (dual specificity phosphatase 6)
- DUSP22 (dual specificity phosphatase 22)
- MDP1 (magnesium dependent phosphatase 1)
- SSH3 (slingshot protein phosphatase 3)
- MTMR1 (myotubularin related protein 1)
- MTMR4 (myotubularin related protein 4)
- PTEN (phosphatase and tensin homolog)
- DUSP4 (dual specificity phosphatase 4)
- PTPRH (protein tyrosine phosphatase receptor type H)
- SSH2 (slingshot protein phosphatase 2)
- PTPRA (protein tyrosine phosphatase receptor type A)
- TNS2 (tensin 2)
- LOC101906111 (protein tyrosine phosphatase type IVA 1-like)
- PTPRE (protein tyrosine phosphatase receptor type E)
- TIMM50 (translocase of inner mitochondrial membrane 50)
- LOC526769
- PTPDC1 (protein tyrosine phosphatase domain containing 1)
- EYA1 (EYA transcriptional coactivator and phosphatase 1)
- PTPN1 (protein tyrosine phosphatase non-receptor type 1)
- MTMR8 (myotubularin related protein 8)
- PTPRM (protein tyrosine phosphatase receptor type M)
- DUSP21 (dual specificity phosphatase 21)
- PTPRQ (protein tyrosine phosphatase receptor type Q)
- DUSP26 (dual specificity phosphatase 26)
- LOC516736 (phosphatidylinositol 3,4,5-trisphosphate 3-phosphatase TPTE2)
- DUSP28 (dual specificity phosphatase 28)

Genes annotated directly: enables, IEA; IBA (24):
PTPRJ DUSP15 PTPN9 PTPRU PTPN22 EYA3 PTPN13 PTPN14 PTP4A3 PTPN21 PTPN3 PTPRS DUSP18 LOC101903026 UBASH3B PTPN7 EYA4 PTPN12 PTPN18 PTPN4 PTPRD PTPN5 PTPRZ1 PTPRG

Genes annotated directly: enables, IEA; ISS; IBA (5):
ACP1, CDC25A, CDC25C, EYA2, PTPRF

Shown not to apply (1):
- PTPRN (protein tyrosine phosphatase receptor type N): enables, ISS

Identifier: GO:0004725
Parent terms: is a phosphoprotein phosphatase activity
Child terms with annotated genes: non-membrane spanning protein tyrosine phosphatase activity (7); transmembrane receptor protein tyrosine phosphatase activity (3); MAP kinase tyrosine phosphatase activity (5)
